# PD093486

Organism: Homo sapiens
Source: Probes & Drugs

Targets (6):
- CHRND (cholinergic receptor nicotinic delta subunit): biochemical pActivity 4.97
- CHRNG (cholinergic receptor nicotinic gamma subunit): biochemical pActivity 4.97
- CHRM2 (cholinergic receptor muscarinic 2): biochemical pActivity 5.56
- CHRNA7 (cholinergic receptor nicotinic alpha 7 subunit): cellular pActivity 4.99
- CHRNB1 (cholinergic receptor nicotinic beta 1 subunit): biochemical pActivity 4.97
- CHRNA1 (cholinergic receptor nicotinic alpha 1 subunit): biochemical pActivity 4.97
